# programmed cell death in response to reactive oxygen species

Organism: Rattus norvegicus
Source: Gene Ontology annotations
Aspect: biological process
Evidence codes: IEA electronic annotation; ISO sequence orthology

Cell death resulting from activation of endogenous cellular processes and occurring as a result of a reactive oxygen species stimulus. Reactive oxygen species include singlet oxygen, superoxide, and oxygen free radicals.

Genes annotated directly (2):
- Pjvk (pejvakin): involved in, IEA; ISO
- Mir34a (microRNA 34a): involved in, ISO

Further genes annotated to more specific terms (3):
Map2k4 Pdcd10 Stk25

Identifier: GO:0097468
Synonyms: PCD in response to reactive oxygen species; reactive oxygen species-mediated PCD; reactive oxygen species-mediated programmed cell death
Parent terms: is a programmed cell death; part of cellular response to reactive oxygen species
Child terms with annotated genes: hydrogen peroxide-mediated programmed cell death (3)
